Gene set: PMC3103989__F1
Species: Homo sapiens
Database: Harmonizome dataset PFOCR Pathway Figure Associations 2023
Description: Endocrine, paracrine and autocrine regulation of the IGF-1R pathway and therapeutic strategies for its disruption (Pathway Figure Optical Character Recognition, )
Study: PMC3103989
Link: https://pfocr.wikipathways.org/figures/PMC3103989__F1.html
Set type: pathway

Genes (7):
GHRH, IGF1, IGF1R, IGF2R, MTOR, PTEN, SHE
